outer mitochondrial membrane protein complex
Rattus norvegicus, Gene Ontology annotations

Any protein complex that is part of the outer mitochondrial membrane.

Identifier: GO:0098799
Parent terms: is a membrane protein complex; is a mitochondrial protein-containing complex; part of mitochondrial outer membrane
Child terms with annotated genes: mitochondrial outer membrane translocase complex (12)
Aspect: cellular component
Evidence codes: ISO sequence orthology; ISS sequence or structural similarity

Genes annotated directly (1):
- Mfn1 (mitofusin 1): part of, ISS; ISO

Further genes annotated to more specific terms (12):
Mtx1, Mtx2, Mtx3, Mul1, Samm50, Tomm20, Tomm20l, Tomm22, Tomm40, Tomm40l, Tomm7, Trabd
